Disease: dilated cardiomyopathy 1R
Species: Saccharomyces cerevisiae S288C
Database: Alliance of Genome Resources disease annotations
Description: A dilated cardiomyopathy that has material basis in mutation in the ACTC1 gene on chromosome 15q14.
Identifier: DOID:0110456
Synonyms: CMD1R
Parent terms: is a autosomal dominant disease; is a dilated cardiomyopathy
Evidence codes: IEA electronic annotation

Associated genes (1):
- ACT1 (actin): implicated via orthology, IEA based on ACTC1 (Hsa), Actc1 (Mmu)
